Set: Metatarsalgia
Species: Homo sapiens
Database: Harmonizome dataset DisGeNET Gene-Phenotype Associations
Link: https://www.disgenet.org/browser/0/1/0/C0025587
Set type: phenotype
Association: gene-phenotype associations curated from genetic association studies
Measurement: genetic association by data aggregation from genome-wide association and other genetic association studies

Genes (11):
ALG1, DMRTA1, MT1X, MT1B, MT1M, MT1H, MT1F, MT1A, MT1G, MT1E, MTNR1A
